GO term: thiamine diphosphate biosynthetic process
Species: Bos taurus
Database: Gene Ontology annotations
Description: The chemical reactions and pathways resulting in the formation of thiamine diphosphate, a derivative of thiamine (vitamin B1) which acts as a coenzyme in a range of processes including the Krebs cycle.
Identifier: GO:0009229
Synonyms: thiamin diphosphate biosynthetic process; thiamin pyrophosphate biosynthesis; thiamin pyrophosphate biosynthetic process; thiamine diphosphate anabolism; thiamine diphosphate biosynthesis; thiamine diphosphate formation
Parent terms: is a thiamine diphosphate metabolic process; is a thiamine-containing compound biosynthetic process; is a organophosphate biosynthetic process
Aspect: biological process
Evidence codes: IBA biological aspect of ancestor; IEA electronic annotation; ISS sequence or structural similarity

Genes annotated directly (4):
- SLC19A2 (solute carrier family 19 member 2): involved in, IEA
- SLC19A3 (solute carrier family 19 member 3): involved in, IEA
- SLC25A19 (solute carrier family 25 member 19): involved in, IEA
- TPK1 (thiamin pyrophosphokinase 1): involved in, IEA; ISS; IBA
